microRNA set: regulation of chloride transport (GO:2001225)
Species: Mus musculus
Database: miEAA, GO Annotations indirect mature

microRNAs (15):
mmu-let-7b-5p, mmu-miR-181a-5p, mmu-miR-297b-3p, mmu-miR-30a-5p, mmu-miR-323-3p, mmu-miR-345-3p, mmu-miR-411-5p, mmu-miR-466a-3p, mmu-miR-466d-3p, mmu-miR-466e-3p, mmu-miR-466n-3p, mmu-miR-467g, mmu-miR-669f-3p, mmu-miR-669m-3p, mmu-miR-9-5p
